GO term: azetidine-2-carboxylic acid acetyltransferase activity
Species: Schizosaccharomyces pombe
Database: Gene Ontology annotations
Description: Catalysis of the reaction: L-azetidine-2-carboxylic acid + acetyl-CoA = CoA-SH + N-acetyl azetidine-2-carboxylic acid.
Identifier: GO:0046941
Parent terms: is a N-acetyltransferase activity
Aspect: molecular function
Evidence codes: IDA direct assay; IMP mutant phenotype

Genes annotated directly (1):
- aca1 (L-azetidine-2-carboxylic acid acetyltransferase Aca1): enables, IDA PMID:12761200; IMP PMID:12761200
